Gene list: KU812
Species: Homo sapiens
Database: Harmonizome dataset COSMIC Cell Line Gene Mutation Profiles
Description: A immortal human blood cell line cell that has the characteristics: Chronic myelogeneous leukemia, Ph1 chromosome (+),basophi-like cells. (Cell Line Ontology, CLO_0050989)
Set type: cell line
Association: gene-cell line associations by mutation of gene in cell line
Measurement: gene mutation by data aggregation

Genes (353):
ABCB6, ABCG5, ACAN, ACKR5, ACSM5, ADAMTS6, ADCY4, ADGB, ADGRE2, ADGRE3, ADGRF4, ADH6, ADTRP, AFP, AGPAT5, AHCTF1, AHNAK2, AKNA, ALDH18A1, AMHR2, ANK2, ANKIB1, ANKRD11, ANKRD26, ANKRD50,
AP2A1, APOB, ARHGEF18, ASXL1, ATP11A, ATP2A3, ATXN3, BANK1, BAZ2B, BCAN, BMP6, BRD2, BRI3, BRWD1, BSDC1, C2CD2L, C2CD3, CACNA1B, CACNA2D3, CACNA2D4, CAMSAP2, CARS2, CCDC110, CCDC15, CCDC163,
CCDC8, CDHR5, CDK5RAP2, CDS2, CENPF, CFAP100, CGN, CLSPN, CLTCL1, CMTM1, CNTNAP2, COL6A6, CREBZF, CRIPAK, CRKL, CRY2, CRYBA2, CRYBG1, CSGALNACT1, CSN2, CTAGE1, CTNNA1, DAP3, DAPK2, DLGAP2,
DNAH1, DNAH11, DNAH9, DNM2, DOCK6, DOCK7, DPEP1, DSC3, DST, DTWD1, DUSP9, DYM, ECI2, ELP1, ENTPD8, EPHA5, ERMN, ESPN, EXOC3L2, EYA2, F9, FAM111A, FAM114A2, FBP2, FBXO24,
FCN1, FDFT1, FGD2, FGFRL1, FNDC7, FRG2C, GABRG3, GAD1, GALE, GCNT3, GDF6, GGT1, GGTLC1, GLDC, GPATCH4, GPHB5, GPHRA, GPSM1, GRM4, GYS2, HEATR5B, HECTD3, HELZ2, HEPACAM, HFM1,
HIVEP1, HIVEP2, HLA-B, HLA-C, HOXA11, HOXA3, HSPBP1, HTT, HYDIN, ICE1, IGF1R, IGFN1, IGSF3, IL12RB1, IL22RA2, ITGA1, ITPRIPL1, JMJD1C, JPH1, KAZN, KCNG2, KCTD15, KDM6B, KHDRBS2, KIR2DL3,
KLHL30, KPTN, KRI1, KRT33B, KRT84, KRTAP5-2, LAMA2, LAMA5, LCP1, LDHA, LENG9, LIN37, LIPI, LRCH1, LRP5, LTA4H, MACF1, MAEL, MAGEC1, MANEAL, MAPDA, MAPK15, MARCHF3, MCTP2, MEGF11,
MFAP3L, MFSD11, MICAL1, MMP7, MSH6, MUC19, MYO9B, NBPF10, NCAPH2, NEXMIF, NFKB1, NFRKB, NLRP1, NOB1, NOC4L, NSMCE2, OBP2B, OBSL1, OCSTAMP, OPLAH, OR2T2, ORM1, P4HTM, PAPPA2, PAQR8,
PARL, PCMTD1, PCNT, PDE4DIP, PDSS2, PDXK, PDZD7, PFKM, PKHD1, PLA2G7, PLEC, POLR1B, POM121C, POTEH, PPFIA2, PPL, PRAG1, PRDM10, PRDM13, PRRC2A, PSD3, PSMD13, PTCH1, PTPN13, PTPRG,
RAB27A, RBM22, RELB, REST, REV3L, RGL2, RGN, RGS12, RNF17, RNF214, RNF25, RNF31, RP1L1, RPH3AL, RPS28, RREB1, RRP36, RXFP1, RYR3, SAA1, SCNN1B, SEPSECS, SERINC4, SERPINA6, SFRP4,
SHANK3, SHC2, SIPA1L2, SLC17A6, SLC22A8, SLC28A2, SLC2A10, SLC2A3, SLC30A8, SLC35G5, SLC44A5, SLC45A4, SLC4A3, SLC7A8, SLK, SMTN, SNTG2, SORBS3, SORCS1, SORL1, SPAG17, SPEG, SPTBN5, SRPRA, ST18,
STAT6, STOX1, STRA6, STT3B, STXBP2, SULF1, SVIL, SYMPK, TAF1L, TAF5L, TARBP1, TAS2R5, TBC1D2, TBPL1, TCHH, TEC, TENM4, TG, TGM1, TIAM2, TIE1, TIGD4, TLE2, TLN2, TLR2,
TMED2, TMEM127, TMSB4XP8, TNC, TNIP3, TNRC18, TOX4, TP53, TPTE, TRPM2, TTN, TUBA8, TUBE1, UBAC2, UBXN10, UNC45B, USP26, UXS1, VAV2, VCAN, VPS13D, VSIG2, VSTM2A, WDR87, WIZ,
YY2, ZBED4, ZBTB35, ZBTB7B, ZC3H4, ZDBF2, ZEB1, ZFAND5, ZFAND6, ZFHX4, ZFP36L2, ZFYVE26, ZMIZ2, ZMYM2, ZMYM5, ZNF138, ZNF142, ZNF165, ZNF267, ZNF285, ZNF347, ZNF682, ZNF714, ZNF716, ZNF831,
ZNF875, ZNF99, ZNRF4
